Organism: Homo sapiens
Source: Enrichr library PFOCR Pathways 2023
Set type: genes read from a pathway figure of a published paper
Resource: https://pfocr.wikipathways.org/

Genes (10):
- MTOR (mechanistic target of rapamycin kinase)
- CD86 (CD86 molecule)
- MIP (major intrinsic protein of lens fiber)
- CD2 (CD2 molecule)
- LCK (LCK proto-oncogene, Src family tyrosine kinase)
- CBL (Cbl proto-oncogene)
- CD4 (CD4 molecule)
- CD2AP (CD2 associated protein)
- PLCG1 (phospholipase C gamma 1)
- LAT (linker for activation of T cells)

Gene list: PMC4048946 F1
Study: PMC4048946
